ovarian hyperstimulation syndrome
Rattus norvegicus, Alliance of Genome Resources disease annotations

An ovarian disease that is characterized by cystic enlargement of the ovaries and a fluid shift from the intravascular to the third space and has symptom abdominal pain, has symptom nausea and has symptom vomiting. This disease is an iatrogenic complication of assisted reproduction technology.

Identifier: DOID:5425
Synonyms: OHSS; ovarian hyperstimulation syndrome, familial gestational spontaneous; ovarian hyperstimulation syndromes; ovarian response to FSH stimulation; secondary Meig's syndrome
Parent terms: is a ovarian disease; is a syndrome
Evidence codes: IDA direct assay; IEA electronic annotation; IEP expression pattern; IMP mutant phenotype

Associated genes (9):
- Serpinf1 (serpin family F member 1): implicated via orthology, IEA based on SERPINF1 (Hsa)
- Fshr (follicle stimulating hormone receptor): implicated via orthology, IEA based on FSHR (Hsa)
- Tfpi (tissue factor pathway inhibitor): marker via orthology, IEA based on TFPI (Hsa)
- Vegfa (vascular endothelial growth factor A): implicated, IMP PMID:25151950
- Nr1h3 (nuclear receptor subfamily 1, group H, member 3): implicated via orthology, IEA based on Nr1h3 (Mmu)
- Kdr (kinase insert domain receptor): marker, IEP PMID:25151950
- Drd2 (dopamine receptor D2): implicated, IDA PMID:25217874
- Il6 (interleukin 6): marker via orthology, IEA based on IL6 (Hsa)
- F3 (coagulation factor III, tissue factor): marker via orthology, IEA based on F3 (Hsa)
